Set: protein modification by small protein conjugation
Species: Homo sapiens
Database: Harmonizome dataset GO Biological Process Annotations 2015
Description: A protein modification process in which one or more groups of a small protein, such as ubiquitin or a ubiquitin-like protein, are covalently attached to a target protein. (Gene Ontology, GO_0032446)
Link: http://amigo.geneontology.org/amigo/term/GO:0032446
Set type: biological process

Genes (578):
AKT1, AKTIP, AMFR, ANAPC1, ANAPC10, ANAPC11, ANAPC13, ANAPC16, ANAPC2, ANAPC4, ANAPC5, ANAPC7, AREL1, ARIH1, ARIH2, ARRB1, ARRB2, ASB1, ASB10, ASB11, ASB12, ASB13, ASB14, ASB15, ASB16,
ASB17, ASB18, ASB2, ASB4, ASB5, ASB6, ASB7, ASB8, ASB9, ATG10, ATG3, ATG7, AXIN1, BARD1, BCL11A, BCL2, BCOR, BFAR, BIRC2, BIRC3, BIRC5, BIRC6, BIRC7, BIRC8, BLMH,
BRAP, BRCA1, BTBD1, BTRC, CAND1, CAND2, CBFB, CBL, CBLB, CBLC, CBLL1, CBLL2, CBX4, CBX8, CCNB1IP1, CCNF, CDC16, CDC20, CDC23, CDC26, CDC27, CDC34, CDC73, CDCA3, CDK5RAP3,
CHFR, CISH, CNOT4, COP1, CRBN, CTR9, CTU1, CTU2, CUL1, CUL2, CUL3, CUL4A, CUL4B, CUL5, CUL7, CUL9, DCAF1, DCAF10, DCAF11, DCAF12, DCAF13, DCAF15, DCAF16, DCAF17, DCAF4,
DCAF5, DCAF6, DCAF7, DCAF8, DDB1, DDB2, DDRGK1, DTL, DTX1, DTX2, DTX3, DTX3L, DTX4, DZIP3, E4F1, EGR2, ELOB, ENC1, ERCC8, EYA1, FANCF, FANCL, FBXL12, FBXL14, FBXL15,
FBXL2, FBXL21P, FBXL22, FBXL3, FBXL5, FBXL6, FBXL7, FBXO10, FBXO11, FBXO2, FBXO21, FBXO22, FBXO24, FBXO25, FBXO3, FBXO30, FBXO31, FBXO32, FBXO33, FBXO4, FBXO40, FBXO43, FBXO45, FBXO6, FBXO7,
FBXO9, FBXW11, FBXW2, FBXW5, FBXW7, FBXW8, FEM1A, FEM1B, FEM1C, FZR1, G2E3, GAN, HACE1, HDAC6, HECTD1, HECTD2, HECTD3, HECW1, HECW2, HERC1, HERC2, HERC3, HERC4, HERC5, HERC6,
HLTF, HUWE1, IFIH1, IRAK1, ITCH, KBTBD13, KCTD10, KCTD11, KCTD13, KDM2B, KEAP1, KLHL10, KLHL12, KLHL13, KLHL15, KLHL17, KLHL2, KLHL20, KLHL21, KLHL22, KLHL25, KLHL3, KLHL36, KLHL41, KLHL42,
KLHL7, KLHL8, KLHL9, LEO1, LMO7, LNPEP, LNX1, LRR1, LRRC41, LRSAM1, LTN1, MALT1, MARCHF1, MARCHF10, MARCHF11, MARCHF2, MARCHF3, MARCHF4, MARCHF5, MARCHF6, MARCHF7, MARCHF8, MARCHF9, MDM2, MED8,
MGRN1, MIB1, MIB2, MID2, MKRN1, MKRN2, MKRN3, MOCS3, MUL1, MYCBP2, MYLIP, NAE1, NAIP, NEDD4, NEDD4L, NEDD8, NEURL1, NEURL1B, NEURL2, NEURL3, NEUROD2, NFE2L2, NHLRC1, NLRC4, NPEPPS,
NSMCE1, NSMCE2, NUB1, OS9, PAF1, PAX6, PCGF1, PCGF2, PCNP, PDZD4, PDZRN3, PDZRN4, PELI1, PELI2, PELI3, PHC1, PIAS1, PIAS2, PIAS3, PIAS4, PINK1, PJA1, PJA2, PLK1, PPIL2,
PRKCQ, PRKN, PRPF19, PSMA1, PSMA2, PSMA3, PSMA4, PSMA5, PSMA6, PSMA7, PSMA8, PSMB1, PSMB10, PSMB11, PSMB2, PSMB3, PSMB4, PSMB5, PSMB6, PSMB7, PSMB8, PSMB9, PSMC1, PSMC2, PSMC3,
PSMC4, PSMC5, PSMC6, PSMD1, PSMD10, PSMD11, PSMD12, PSMD13, PSMD14, PSMD2, PSMD3, PSMD4, PSMD5, PSMD6, PSMD7, PSMD8, PSMD9, PSME1, PSME2, PSME3, PSME4, PSMF1, RAB40A, RAB40AL, RAB40B,
RAB40C, RABGEF1, RAD18, RAG1, RANBP2, RBBP6, RBCK1, RBX1, RC3H1, RC3H2, RCHY1, RFFL, RFWD3, RING1, RLIM, RNF10, RNF103, RNF11, RNF111, RNF114, RNF115, RNF121, RNF123, RNF125, RNF126,
RNF128, RNF13, RNF130, RNF133, RNF135, RNF138, RNF139, RNF14, RNF141, RNF144A, RNF144B, RNF146, RNF149, RNF151, RNF152, RNF167, RNF168, RNF169, RNF170, RNF175, RNF180, RNF181, RNF182, RNF185, RNF187,
RNF19A, RNF19B, RNF2, RNF20, RNF208, RNF212, RNF213, RNF216, RNF217, RNF220, RNF25, RNF31, RNF34, RNF38, RNF4, RNF40, RNF41, RNF43, RNF5, RNF6, RNF7, RNF8, RPS27A, RUSC1, RYBP,
SAE1, SASH1, SENP1, SENP2, SENP5, SENP6, SH3RF1, SH3RF2, SHARPIN, SHPRH, SIAH1, SIAH2, SIRT1, SKP1, SKP2, SMURF1, SMURF2, SOCS1, SOCS2, SOCS3, SOCS4, SOCS5, SOCS6, SOCS7, SPOP,
SPOPL, SPSB1, SPSB2, SPSB3, SPSB4, STUB1, SUMO1, SUMO2, SUMO3, SUMO4, SUZ12, SYVN1, TMEM129, TNFAIP1, TNFAIP3, TNKS, TNKS2, TOPORS, TPP2, TRAF2, TRAF3, TRAF4, TRAF5, TRAF6, TRAF7,
TRAIP, TRIM11, TRIM13, TRIM17, TRIM2, TRIM21, TRIM22, TRIM23, TRIM24, TRIM25, TRIM27, TRIM28, TRIM3, TRIM31, TRIM32, TRIM33, TRIM36, TRIM37, TRIM38, TRIM39, TRIM4, TRIM40, TRIM41, TRIM5, TRIM56,
TRIM58, TRIM62, TRIM63, TRIM68, TRIM69, TRIM71, TRIM8, TRIM9, TRIML1, TRIML2, TRIP12, TRPC4AP, TRPM4, TSPAN17, TTC3, TULP4, UBA1, UBA2, UBA3, UBA5, UBA52, UBA6, UBA7, UBAC1, UBB,
UBC, UBD, UBE2A, UBE2B, UBE2C, UBE2D1, UBE2D2, UBE2D3, UBE2D4, UBE2E1, UBE2E2, UBE2E3, UBE2F, UBE2G1, UBE2G2, UBE2H, UBE2I, UBE2J1, UBE2J2, UBE2K, UBE2L3, UBE2L6, UBE2M, UBE2N, UBE2NL,
UBE2O, UBE2Q1, UBE2Q2, UBE2QL1, UBE2R2, UBE2S, UBE2T, UBE2U, UBE2V2, UBE2W, UBE2Z, UBE3A, UBE3B, UBE3C, UBE3D, UBE4A, UBE4B, UBOX5, UBR1, UBR2, UBR3, UBR4, UBR5, UBR7, UFC1,
UFL1, UFM1, UHRF1, UHRF2, UNKL, URM1, USP22, UVSSA, VCP, VCPIP1, VHL, WAC, WDSUB1, WDTC1, WSB1, WSB2, WWP1, WWP2, WWTR1, XIAP, ZBTB16, ZC3HC1, ZER1, ZFP91, ZNRF1,
ZNRF2, ZNRF3, ZSWIM2
